Organism: Homo sapiens
Source: Enrichr library Rummagene kinases
Set type: gene sets mined from supplementary tables of open-access papers
Resource: https://rummagene.com/

Genes (22):
MUSK RET AKT2 TYRO3 ERBB2 ZAP70 NTRK2 SRM FLT3 ROS1 FYN JAK3 TNK1 CSF1R TEC INSRR IGF1R KIT MET TXK JAK1 LTK

Gene list: PMC4522657-srep12728-s1.pdf-1-FGR FGR
Study: PMC4522657
